Organism: Homo sapiens
Source: Harmonizome dataset DISEASES Text-mining Gene-Disease Association Evidence Scores 2025
Set type: disease
Association: gene-disease associations from automated text-mining of biomedical literature
Measurement: association by text-mining

Genes (1354):
NOTCH3, ABCD1, PLP1, POLR3A, ASPA, POLR3B, EIF2B5, GJC2, EIF2B1, HEPACAM, GALC, GFAP, EIF2B2, TUBB4A, ABCD2, ARSA, EIF2B3, AARS2, EIF2B4, MBP, ABCD3, LMNB1, CSF1R, FA2H, COL4A1,
POLR3K, PEX5, PEX6, OLIG2, HSD17B4, PEX10, DARS2, ABCD4, ACOX1, SOX10, PEX13, CNP, EGF, MOG, JAG1, MAG, PEX12, PEX16, TMEM106B, APP, PEX7, PEX19, ASPNAT, TREM2, PEX26,
RNASEH2B, GJB1, APOE, TMEM63A, IBA57, PEX2, CLCN2, AIF1, COL4A2, ELOVL1, RBPJ, OLIG1, ISCA2, DARS1, HTRA1, KCNJ10, TARDBP, SLC1A2, AARS1, RNASEH2C, ACOX3, DES, RNASEH2A, LMNB2, SPAST,
MYRF, MLC1, POMC, NOTCH2, NOTCH4, BOLA3, NEFL, PEX11B, SNCA, POLR1C, SRRT, ACBD5, SDHAF1, SPG11, SAMHD1, LARS2, PYCR2, TYROBP, SURF1, PSEN1, PSAP, HIKESHI, CACNA1A, SLC16A2, PEX11A,
DLL1, SLC1A3, CTSA, MECP2, DLL4, IL34, GNPAT, PEX3, MOBP, NES, KARS1, C9orf72, DEGS1, SUMF1, ATP1A2, SOD1, POLG, MAPT, SPG7, PSEN2, NFU1, CD34, L2HGDH, DNAH8, HSPB1,
S100B, PEX1, NOTCH1, NDUFV1, ISCA1, AIMP2, AIMP1, TREX1, EARS2, RARS2, BDNF, PLEC, ADAR, GJA1, ADA, SCN1A, RBFOX3, HSPB2, GJB6, GAPDH, PARS2, JAG2, ALB, ALDH1L1, HTT,
PHYH, PDGFRA, GLA, FXN, SLC27A2, CNTF, SLC13A3, CSF1, MTHFR, CLDN11, RNASET2, SCP2, IL1B, NR0B1, HSPB3, FARS2, OPALIN, NKX6-2, CTC1, HES5, TNF, GBE1, VARS1, GCDH, SDHA,
LAMA2, IL6, TGFB1, RABIF, GLB1, ACTB, ACER3, AGPS, SYNM, NUBPL, CNTNAP1, FGF2, MARS2, GJC3, SMN2, NPC1, SMN1, EPRS1, CD68, CFTR, IDUA, PDGFRB, VARS2, PSMA7, NDUFS1,
MTOR, HSPD1, COA8, COX10, DLL3, LRRC8A, NKX2-2, PRRT2, PLA2G6, PXDN, PXDNL, REEP1, GDNF, SLC17A5, IGF1, LRRC8C, CLU, VTN, POLD1, EMD, FMR1, LMO2, ELOVL7, CASP3, NARS2,
PPT1, SOX2, UFM1, BCS1L, UGT8, ABCA7, DDC, ALDH3A2, CLN6, TIMP3, LYRM7, LINGO1, GRN, HEY1, MAML2, SHH, TMEM119, CH25H, SGSH, LRRC8B, EIF2S3, ABCC6, VCP, FUS, DMD,
KCNK18, AKT1, PANK2, ZMPSTE24, RARS1, ATP13A2, GLUL, HEYL, PNPLA6, NEFH, INS, LSM11, MAML1, PRKN, POLR3E, NPC2, PAX6, MAML3, HEY2, TPP1, SMPD1, NDUFAF1, C19orf12, IFIH1, ZFYVE26,
LRRC8E, SORL1, NFASC, IFNG, PXMP2, KCNA3, LMNA, COX15, GLRX5, FAR1, LTBP1, ACAA1, RMND1, CLN3, NOTCH2NLC, LRRC8D, ABCA1, SLC6A8, TARS2, QARS1, EIF2S1, CSPG4, EIF5, SOX9, POLR3GL,
CYP27A1, SDHB, MYC, VPS11, TSPAN2, RAVER2, ABCC9, HADHB, BDP1, NOTCH2NLA, TSEN54, POLR1D, GJB2, PPARA, ATXN7, CYP7B1, CP, PPARG, ELOVL4, LAMP1, CHIT1, LRRK2, NGF, KITLG, TBP,
CLDN5, GPM6B, PRNP, CKM, ABCB7, SMAD9, NFIA, TAGLN, SLC25A12, FOXRED1, PINK1, AFG3L2, PEX14, PEX11G, MC2R, PTPRC, TRIM8, CX3CR1, CRYAB, ACO2, EHHADH, HGFAC, DAG1, MAF, CKB,
NDUFS8, SACS, PMP22, CKMT1B, TRPV4, SLC2A1, CKMT2, ERCC8, NAGLU, CCL2, EGFR, CD4, MYH14, AASDH, LIAS, ASAH1, HSPE1, ITGAM, VWF, ABCA4, CLCN1, SPG21, GPR17, PPP1R15B, YARS2,
CARS2, ACBD4, SYNE1, SDHAF4, LIF, TP53, GFM1, KLF4, HSPA4, POLI, POLR3C, POLR3H, PDGFB, BCAP31, TAP1, CLCN7, WARS2, MPV17, VDAC1, SDHD, RNF216, TMEM63B, LBR, VAPB, ECHS1,
ITM2B, KIF1A, TRIM47, EIF2AK4, IDS, HBB, SOX8, SQSTM1, RNMT, CSF3, EMX1, RNF213, FIG4, TWNK, SYNE2, ACSBG1, P2RY12, ECI2, CYCS, KCNA1, NR5A1, CD8A, POU5F1, TACO1, SUN1,
REN, NTF3, PLLP, CYP2U1, GRAMD2B, TUBA1A, CST7, POLR3D, CHMP2B, NDUFAF5, MAF1, BMP4, TUBB3, KIF5A, OSTM1, ACOX2, CTSD, TH, CTNNB1, NDUFS4, SLC16A1, GBA2, IARS2, ERCC6, ABCG5,
TRIM65, FN1, IFNA1, HDAC9, TSFM, ACE, SRY, KCNA2, ID4, F9, CD44, GDAP1, GAN, MMP9, ETFDH, GAMT, ADAM17, APTX, CANX, CLN5, MFSD8, ACER1, BACE1, SUOX, AIFM1,
ASCL1, PIK3CA, MARS1, BTD, KRIT1, POLR3F, MRPS22, AP4B1, LPL, SCN2A, DDHD2, POLR3G, CS, MARCHF3, MAPK3, XPR1, PLAT, CST3, TAP2, SUN2, RPE65, EGR2, SLC25A20, MFSD2A, IFNB1,
AP5Z1, KCNJ2, AGT, TUBB2A, PARK7, ACY1, NDUFAF4, NDUFV2, NFKB1, IL2RG, INA, ABCC8, PEX5L, IL10, NDUFB8, FABP7, NDUFS2, FDX2, SMTN, MRPL38, KIAA0319L, WDR45, PIPOX, NDUFAF2, PIK3CG,
L1CAM, GSK3B, HSPA9, FGF13, PIK3CB, NDUFS7, PIK3CD, PITX2, CNTN1, TMEM126B, DCX, ATF4, FOXC1, CYP21A2, SPART, PPP1R12C, SETX, FGF8, EEF1A1, FBN1, SLC27A6, SLC25A17, ABCG8, MFN2, ABCE1,
ACAD9, PPARGC1A, SLC6A3, THAP1, MECOM, STAT3, RNF220, SPTLC1, CNTNAP2, EDN1, ERAL1, PI4KA, ACTA2, NDUFS3, ELOVL5, PYCR3, UBQLN2, ATF6, NCSTN, JUN, HPRT1, OCLN, HMGCR, IL1A, MAL,
LAMP2, CLPP, RHOT1, SERAC1, POLR1A, HBEGF, YY1, C5orf63, TLR4, HSPB8, CLCN4, NRTN, HADHA, ABCB11, ATXN2, MRPS16, LGALS4, EEF1A2, SPTLC2, ATXN1, TTC7B, COASY, GNLY, CRP, YARS1,
ICAM1, RHOA, UGCG, TJP1, SUCLA2, EIF2S2, PHACTR1, MMACHC, CYP11A1, TUBB2B, LEMD3, PTEN, FOXG1, RTN2, SDHAF2, ABCB1, TUFM, LOX, TTR, SLC17A7, ACSS2, HMGA2, CLN8, DCAF17, PMF1-BGLAP,
OTC, KIF1C, ACOT12, ATXN3, ACHE, MTR, SPARCL1, PMPCA, GTF3C1, UBE3A, NRROS, ATP7B, CALB1, SLC27A4, NEFM, NIPA1, SOX1, CDH5, MEGF10, UFSP2, CLCN5, DNM1L, SPTBN2, ATM, CSF2,
ADAM10, PPARD, TFEB, NRIP2, ATP1A3, ETFA, MOCS2, ETHE1, RAB9B, XBP1, ISCU, HARS2, GNAL, TFRC, HIF1A, SCO2, DLG4, CSNK1D, PECAM1, NHLRC1, NANOG, CLCN6, RIMKLA, ABCA3, BFSP2,
MORF4L2, GAD1, CHCHD4, ACY3, EIF2AK3, TMEM11, C3, ABCB6, AIRE, ACO1, EEF1E1, SH3TC2, VPS13D, SCN8A, LGI4, BCHE, PDHA1, TTC19, PGK1, ELN, CALM3, ATL1, PC, FGF17, NCAM1,
TSEN2, NRG1, CADM4, ACSS1, FGF10, LYRM4, PMPCB, PHAX, FGF4, AP4S1, ACADM, MCOLN1, LRP1, CAV1, FGF5, TIMM8A, NNT, RELN, TOR1A, GUSB, JPH3, FGF9, FGF6, CD19, ACER2,
EIF2AK2, STAR, COX6B1, FGF3, CDKL5, HSPA5, SYP, RIMKLB, SOX17, FOXF2, ABCG4, GPX8, ATRN, VIM, PDE4D, BCL2, PGK2, SLC20A2, TUBA8, FGF18, CD33, FGF20, RASA1, H3-3B, ZFHX3,
FURIN, PLD3, ABCG2, CERS2, CCM2, FGF16, NTRK1, GPX3, CHD7, LRPPRC, FGF22, CYB5A, CPT2, PRDM16, SCARB2, SLC33A1, UFL1, H3-5, ABCG1, FADS3, MMUT, SLC12A2, NOS3, H3-4, H3C13,
THY1, FGF7, PICALM, GPX2, H3C12, TSEN34, ABCC1, COQ8A, ALS2, STXBP1, ASTN2, MIPEP, CYBB, TPPP, GPX7, VAC14, SLC22A5, GPX6, SDHC, LGI1, GPX5, ALDH18A1, PTPRZ1, SOD2, ACADVL,
REEP2, ERMN, TBK1, ARSB, NINJ2, ADSL, TEK, HSP90AA1, VPS16, CLCN3, SARS2, PAX3, COLGALT1, ALDH5A1, SGPL1, POLR2L, NOG, GSX2, POLR2K, ACSL1, COL18A1, GSN, SLCO1C1, DBI, EXOSC3,
LMBRD1, MALL, FIS1, CALML6, CALML4, TTC7A, CREB1, TMEM63C, PYCR1, TLR2, BIN1, CALML3, CALML5, DCTN1, TUBB, CXCL10, TXNRD2, ABCC2, RANBP2, CCR5, ANO3, BSCL2, IL3, ABCC11, AP4M1,
PANK1, NRXN1, SIRT1, ABCF3, HSP90AB1, CD36, MYH11, NARS1, TRMU, TCIRG1, APOB, WBP2, UFC1, BSND, PRKACG, MMADHC, CCND2, SCARB1, CASP6, CYB5B, RAG2, CEL, IST1, DDHD1, ID2,
NFS1, PVALB, DEGS2, CKAP2, SYNE4, PGAP1, CD163, MPZL1, LONP1, AAAS, NUMB, ITPR1, SLC19A3, CHI3L1, RAB5A, IFNA17, D2HGDH, CXCL12, NUMBL, PRKACA, TSPO, USP18, PDCD10, MFF, LARS1,
OPTN, CX3CL1, UQCRC2, TYSND1, PRKACB, ANK1, RHO, POLR2E, DHCR7, NAXE, GFER, FOS, ENPP6, IFNA13, HSPB7, HLA-DRB1, OMG, CXCL8, KDSR, ACSL4, CHMP1B, ABCA12, CHAT, FOXC2, SCD,
SLC4A4, COA7, PRX, VPS13A, DAB1, SYN1, ATXN10, NF1, FUCA1, ADA2, TOMM20, ABCF1, IFNA2, CYP4F2, PMF1, CXCR4, RAG1, EFNB2, TMEM70, GRM3, GPT, GJA4, GFM2, PLAUR, IL4,
SI, OLFML3, HDAC1, DISC1, SPTLC3, COL3A1, MGAM, RAB39B, SRC, GSR, MYOCD, SHANK3, PPIA, FYN, FLT3LG, IL2, GJC1, MAP1B, ENO2, HMOX1, VCAM1, NDUFA1, POTEF, HSPA8, CTCF,
IFNA16, IFNA21, ERLIN2, IFNA7, IFNA10, IFNA14, EFEMP1, HACL1, IFNA6, IFNA8, FAM124A, POLR2H, LDLR, TFAM, IFNA5, CYP46A1, BCAS1, GPRC5B, SLCO6A1, QKI, PPP2R2B, ETFB, NDUFA9, CERS1, RTN4R,
IFNA4, EOGT, GAP43, SIRT2, KCNT1, SGCE, SOX6, PRKCH, FTL, CLPB, NFE2L2, ADGRG1, ITPR2, SOX3, ABCB10, GRID2, SCO1, CDH2, AP4E1, BANF2, TCF7L2, LAMB1, CCL3, BCL11A, PAH,
TBX1, NDUFA2, DGUOK, WAS, FECH, UNC45A, AGL, SUCLG1, VLDLR, NUDT10, TUBGCP6, CNN1, GPR37L1, OSBP, MERTK, RABL2B, PRORP, CTSS, POU3F1, TYMP, EIF1, ELOVL3, DNAJC19, POFUT1, COX6A1,
POU3F2, PSENEN, WASHC5, FLNA, NDUFAF6, ERN1, DNAJC5, TOR1AIP1, CRYAA, EXO1, BANF1, NKX2-1, CAPN3, UQCRQ, BCKDHB, OTX2, CIZ1, MAOB, GAL3ST1, FDXR, HSPB6, CCL4, SYT7, VCL, MAP2,
MRC1, CBS, TM2D3, SRF, C1QA, FBF1, TEX261, RBM8A, ANK3, MMP3, CASP1, C4A, PET117, RCE1, SLC25A44, RTN4, KCNC3, CD200, EPO, NTRK2, PHGDH, ERBB4, GAD2, HSCB, EIF2AK1,
NGFR, TIMMDC1, APH1A, IARS1, MAVS, SLC27A1, KIT, COQ2, GTPBP2, CCL5, ZNF24, WARS1, SLC52A3, CAMK2A, AMACR, B3GALNT2, SORT1, TARS3, MESP2, HARS1, TK2, HSD3B2, ZCCHC14, BRCA1, BFSP1,
PLEKHG4, TIMP1, IDI1, DNTT, PAFAH1B1, FCGR3B, LEP, ATN1, FOLR1, CHCHD10, GOLGA2, AGER, CLPX, UCHL1, PLEKHG1, HNF4A, NRARP, PIEZO1, ATP1B2, KCNQ2, STAT1, ERVW-1, ABCB5, PPP1R15A, SEMA3A,
SALL1, HLCS, ABCB4, EEA1, MYO1D, OSBPL5, TUBA4A, ENG, OGA, STING1, AR, WDR62, TECPR2, COX14, TBL1X, LONP2, IKBKG, ATAD3A, LGALS3, ACVRL1, MYBPH, EPHB4, PDSS1, WDR41, MFN1,
BGN, SIGLEC1, PMP2, TUBB4B, PNPT1, SDHAF3, GDF1, STUB1, PCNA, SSR4, TRNT1, GALNS, APOA1, SREBF2, NR4A2, SYNGAP1, COX5A, GRPEL1, CACNA1E, ARG1, OR10R2, GCH1, SREBF1, DICER1, MTM1,
GRIP2, IRF8, PIK3C3, THPO, HMBS, APCS, THBD, ABCA2, SCAP, PNMA2, CRAT, BRAT1, MS4A6A, NRCAM, IL17A, FCGR3A, LFNG, SOX11, PLEK, NDUFA11, UQCRFS1, ABCA8, MRTFB, PMM2, PDSS2,
ACOT11, MITF, EPHA1, WRN, ESR1, AGXT, SOX5, PLEK2, MMP2, ISG15, TMEM163, NTN1, PTGS2, ANO10, RRM2B, F2, PET100, PLG, UBA5, NDUFAF3, SPTSSA, NDUFS6, MTPAP, WFS1, CGAS,
PPIF, TOMM40, NUDT19, CDK5, ISL1, TGFBR1, RABL2A, ATP7A, ACADS, RAB11A, MTFMT, ADK, SERPINA1, SARS1, ACLY, UNC13D, SOX18, ABI3, CRYBB1, MEF2C, RSAD2, EPM2A, SPI1, GATM, TCEAL3,
COXFA4, CCR2, SPP1, HMGCS1, KCNJ11, PTH, CERS3, CELSR1, ALG12, GDI1, GLDC, MRPL49, ERCC3, PRKRA, CA2, VAPA, MSTO1, DNAJB1, NDUFB3, PRSS1, GRIN2B, VAMP4, PANX1, PACS1, HDAC6,
SNAP29, ANGPT1, GNRH1, TGFB2, ASPM, UQCRC1, TARS1, TLCD3B, TXN, SERPINE1, ZNF202, GSTK1, CTSB, IL18, SLC12A6, IDH1, EDNRB, MRPS7, ITGB1, NOS2, CDH17, ACSBG2, UNC80, UQCRB, C4B,
SETBP1, ANGPT2, LHX3, B4GALNT1, GRIA2, SIL1, SLC25A42, SPATA22, PURA, CNTN2, KDR, OCRL, CRYGS, SLC25A13, DDIT3, BLOC1S1, SLC6A11, NOP56, TSC2, SPTSSB, MINAR2, MRAP, PROM1, SAMD9, PNPO,
TNFRSF1A, UQCC2, ERCC4, TPK1

Gene set: Leukodystrophy
A cerebral degeneration characterized by dysfunction of the white matter of the brain. (Human Disease Ontology, DOID_10579)
